Compound: (S)-5-Hydroxy-DPAT hydrobromide
Species: Homo sapiens
Database: Probes & Drugs

Targets (4):
- DRD3 (dopamine receptor D3): cellular pActivity 9.24
- DRD4 (dopamine receptor D4): cellular pActivity 7.33
- ADRB2 (adrenoceptor beta 2): cellular pActivity 4.4
- DRD2 (dopamine receptor D2): cellular pActivity 8.0
